Organism: Homo sapiens
Source: miEAA, GO Annotations indirect mature

microRNAs (1):
hsa-miR-532-5p

microRNA set: negative regulation of fatty acid beta-oxidation using acyl-CoA dehydrogenase (GO:1904736)
